# smooth septate junction

Organism: Drosophila melanogaster
Source: FlyBase phenotype annotations (phenotypic class, or the anatomical structure affected)

Genes whose perturbation gives this phenotype (3):
- hoka (hoka): hoka<x211> (first instar larval stage) PMID:33589496
- Tsp2A (Tetraspanin 2A): Tsp2A<1-2> (first instar larval stage) PMID:26848177
- bbg (big bang): bbg<B211> PMID:23378635
